regulation of double-strand break repair via nonhomologous end joining
Xenopus tropicalis, Gene Ontology annotations

Any process that modulates the frequency, rate or extent of double-strand break repair via nonhomologous end joining.

Identifier: GO:2001032
Synonyms: regulation of NHEJ
Parent terms: is a regulation of double-strand break repair
Regulates: regulates double-strand break repair via nonhomologous end joining
Child terms with annotated genes: negative regulation of double-strand break repair via nonhomologous end joining (1)
Aspect: biological process
Evidence codes: IEA electronic annotation

Genes annotated directly (1):
- LOC105947450 (uncharacterized LOC105947450): acts upstream of or within, IEA

Further genes annotated to more specific terms (1):
- cyren (cell cycle regulator of NHEJ)
